GO term: fructose binding
Species: Gallus gallus
Database: Gene Ontology annotations
Description: Binding to the D- or L-enantiomer of fructose, the ketohexose arabino-hex-2-ulose.
Identifier: GO:0070061
Parent terms: is a monosaccharide binding
Aspect: molecular function
Evidence codes: IEA electronic annotation; ISA sequence alignment

Genes annotated directly (4):
- ALDOB (aldolase, fructose-bisphosphate B): enables, IEA; ISA PMID:2985560
- KHK (ketohexokinase): enables, IEA
- PFKL (phosphofructokinase, liver type): enables, IEA
- PFKM (phosphofructokinase, muscle): enables, IEA
